invadopodia
Homo sapiens, Harmonizome dataset GeneRIF Biological Term Annotations

Set type: biological term
Association: gene-biological term associations from literature-supported statements describing functions of genes
Measurement: association by literature curation

Genes (61):
ABI1, ABL1, ABL2, ACACA, ADAMTS1, ARHGEF7, BSG, BTG2, CAPN2, CD44, CDC42, CSK, CTTN, EGFR, ENG, FSCN1, GAB1, GRB2, HDAC6, HMMR, HYAL1, ID1, ITGA5, ITGB1, MET,
MMP13, MMP14, MMP2, MMP9, MSN, MYO10, NCK1, NOX1, NOXA1, PAK1, PDGFRA, PHLDB2, PIP5K1A, PODXL, PTK2, PTPN1, PXN, RAB40B, RAC1, RHOA, SCN5A, SCN8A, SH3PXD2A, SH3PXD2B, SLC9A1,
SNAP23, SRC, STX4, SVIL, SYNJ2, TLN1, TM4SF5, TRIO, TWIST1, VAMP7, WASF2
